Pathway: Biosynthesis of EPA-derived SPMs
Species: Rattus norvegicus
Database: Reactome, Enrichment Map gene sets
Identifier: R-RNO-9018679.1
Note: members projected from human orthologs

Genes (6):
- Alox15 (arachidonate 15-lipoxygenase)
- Alox5 (arachidonate 5-lipoxygenase)
- Gpx4 (glutathione peroxidase 4)
- Hpgd (15-hydroxyprostaglandin dehydrogenase)
- Lta4h (leukotriene A4 hydrolase)
- Ptgs2 (prostaglandin-endoperoxide synthase 2)
